acrosome assembly (GO:0001675)
Mus musculus, miEAA, GO Annotations indirect mature

microRNAs (54):
- mmu-miR-122-5p
- mmu-miR-1264-3p
- mmu-miR-136-5p
- mmu-miR-139-5p
- mmu-miR-149-5p
- mmu-miR-15a-5p
- mmu-miR-181a-5p
- mmu-miR-19b-3p
- mmu-miR-200a-3p
- mmu-miR-200b-3p
- mmu-miR-24-3p
- mmu-miR-25-3p
- mmu-miR-26a-5p
- mmu-miR-297a-5p
- mmu-miR-301b-3p
- mmu-miR-3069-3p
- mmu-miR-3074-2-3p
- mmu-miR-3089-5p
- mmu-miR-3095-3p
- mmu-miR-3106-5p
- mmu-miR-32-5p
- mmu-miR-340-5p
- mmu-miR-344d-3p
- mmu-miR-344e-3p
- mmu-miR-3475-3p
- mmu-miR-3572-3p
- mmu-miR-363-3p
- mmu-miR-367-3p
- mmu-miR-369-3p
- mmu-miR-374b-5p
- mmu-miR-410-3p
- mmu-miR-425-5p
- mmu-miR-466a-3p
- mmu-miR-466b-3p
- mmu-miR-466c-3p
- mmu-miR-466d-3p
- mmu-miR-466f-3p
- mmu-miR-466l-3p
- mmu-miR-466p-3p
- mmu-miR-467f
- mmu-miR-490-5p
- mmu-miR-493-3p
- mmu-miR-5114
- mmu-miR-5133
- mmu-miR-541-5p
- mmu-miR-546
- mmu-miR-669f-3p
- mmu-miR-743a-3p
- mmu-miR-743b-3p
- mmu-miR-758-3p
- mmu-miR-7b-5p
- mmu-miR-9-5p
- mmu-miR-92a-3p
- mmu-miR-92b-3p
